Organism: Mus musculus
Source: TFLink, small- and large-scale evidence (part 2 of 4)

Targets, continued:
Terb1, Zkscan17, Trpm3, Zbtb7b, Zbtb8os, Tubb6, Lyrm9, Ly86, Usp4, Cacna2d4, Lrrc59, Pax6, Tmem151a, Dlk2, Dpf2, Psmc3, Med7, Fam227b, Map3k20, Fbxl5, Taf6l, Smg6, Trappc4, Lrrc8b, Tead2,
Ncf1, Manbal, Faim, Trpm1, Man2a1, Erg28, Prpf31, Cmip, Xrcc6, Gm6658, Ctps1, Ccne1, Ercc2, Hmgcr, Ptges2, Itgb4, Ccm2, Zbtb8a, Gpr146, Tpm2, Phgdh, Ulk2, Naa10, Asph, Tubb2b,
Wdr48, Prelid2, Zfp449, Nnt, Adprs, Sumo3, H1f1, Agbl4, Fsd1l, Mmp15, Zwilch, Eif2ak4, Glrx, Agpat5, Ppt2, Psmc3ip, Rnf208, Aldh4a1, Glce, Zfp583, Ankrd13d, Mob3b, Fbxw2, Ldaf1, Sh2d2a,
Efcab9, Myo19, Sdf2, Chst15, Zbtb1, Gpr173, Traf3ip2, Man2a2, Cacna1d, Nln, Samd10, Smad5, Pramel12, Usp49, Iqgap1, Nfix, Dnajb11, Rapgef4, Psma3, Aqp8, Prr12, Parp3, Hunk, Pfdn4, Ptgdr2,
Bscl2, Gls, Bdkrb1, Cmtm6, Btbd10, Igkv9-120, Trpm6, Nsun7, Trp53i13, Gsap, Akr1b1, Nkapl, Socs4, Tnpo3, Ube2b, Asb16, Tusc2, Pcsk2, Qser1, Ric8a, Zc4h2, Coq5, Prorsd1, Dock5, H3c1,
Cenpf, Gpatch3, Ppp1cb, Dnah1, Pals2, Brat1, Mrps31, Ppid, Fhit, Fam20b, Tmcc3, Ndrg1, Notch1, Pde1c, Ano10, Irak3, Fam149b, Rbm15, Atp6v0a4, Ppp3ca, Me1, Scarf2, Efnb2, Nos1ap, Hsf2,
Fxyd6, Ccdc6, Was, Rex1bd, Wdr3, Txndc5, Copb1, Mmp10, Ino80e, Drd1, Sqle, Sarnp, Aplp1, Clint1, Il3ra, Prickle2, Gm10941, Zfp579, Stxbp5l, Ntan1, Acvr1, Axl, Fndc4, Phf20, Gm5105,
Cass4, Pop1, Impa1, Sack1f, Etfrf1, Rab1b, Zhx1, Dtwd1, Sla2, Nectin3, 8030441M13Rik, A730071L15Rik, Dop1b, Napepld, Dhtkd1, Usb1, Traj37, Greb1l, Gucy1a2, Tsg101, Samsn1, Gss, Dpy30, Cept1, H2bc4,
Tecr, Aqp3, Zfp560, H2bc27, Atp2b2, Chchd2l2, Lrrc46, Them4, Adra1b, Pnisr, Rps27l, Arhgap30, Kank3, Eif3g, Ppp4r4, Cyhr1, Hoga1, Jade3, Rab1a, Ifit3, Smad3, Btnl1, Rnf115, Esrp2, Tmem86a,
Prob1, Clhc1, Aplp2, Rpl4, Azi2, Lipt2, Gfra1, Slc6a19, Psme2, Zmynd8, Hmgn3, Cds2, Zbtb49, Pik3cd, Pdk1, Gabpb1, Ciao3, Smpd1, Atxn2l, Slc7a6, Kbtbd8, Zbtb45, Blnk, Havcr2, Mtor,
Hif1a, Lrrc14, Pla2g5, Ggt7, Klf7, Rtel1, Selenom, Fbxw5, Tln1, Gm12258, Mcat, Cdkl4, Urb2, Klhl8, Rcc1l, Nek3, Fbxo8, Shisal2a, Sars2, Helz, Trbv23, Eif3d, Pold1, Tapbp, Prkcg,
Calu, Tapbpl, Tbx3, Ctnnb1, Rdh13, Mapkap1, Thg1l, Naprt, Vti1a, Cytip, Gm21738, Plekha2, Wdr83, Cplx3, Tomm7, Stradb, Gins2, Pura, Timm9, Zfp947, Cep68, Gng3, Rad21, Mgat4a, Efemp2,
Mxd4, Mafg, Gramd2a, Nipsnap3b, Dclre1b, Axdnd1, Pkd2l2, Ccny, Ttc41, Fchsd2, S1pr1, Ppp1r18, Chrd, Trappc1, Zc3h13, Gm10722, Pou2f1, Septin11, Apobec3, Ppp2r5b, Slc60a2b, Fpgt, Mrpl53, Fcgr3, Btbd3,
Ctsa, Gprasp3, Samtor, Trgv6, Tmem253, Sil1, Rrp8, E030030I06Rik, Zfp719, Pdxdc1, Mcm10, Zbtb46, B3galt4, Cds1, Dnal1, Lrrc75a, Atf7, Foxd2, Eloa, Carm1, E2f8, Igkv4-79, Nop2, Zbtb5, Gm5111,
Ikzf4, Gm10190, Marchf7, Gon4l, Mfsd1, Sirt7, Adrm1, Pcdhga7, Rpl23, Adipor1, Gask1b, Ino80b, Ttc21b, Atf6b, Vdac1, Gk5, Mrps22, Mcur1, Chmp6, Hsd17b12, Cped1, H2-T24, Cdca7l, Mlip, Ssna1,
Sphk2, Efcab12, Atxn3, Ubqln2, Tsn, Hnrnpf, Gbp2, Ogfrl1, Med1, Rnf114, Erap1, Mrs2, Fancl, Smim26, Slc23a1, Hnrnpdl, Slc38a9, 4930522L14Rik, Pkd1, Lpp, Abcb9, Zfp946, Snx30, Dhx58, Tmed3,
Cyren, Plaa, Ak8, Pkig, Stimate, Whrn, Zcchc7, Gpbp1l1, Mmadhc, C1qtnf6, Armc9, B3gnt3, Leo1, Ldah, Bspry, Skap2, Resf1, Odf2, Ppfibp2, Pacrg, Tbx21, Jph4, Ndufa7, Tiprl, Gabarapl2,
Ccni, Abcc1, Ubap2, Zrsr2, Wsb1, Mgrn1, Ogdhl, Hspb1, Mcrip1, Mastl, Sec62, Abhd18, Ctdnep1, Elovl5, Rhoc, Zfp871, Fiz1, Abhd14a, Cacul1, Wnt7a, Slc6a8, Pds5a, St3gal6, Dazl, Vcpip1,
F3, Tvp23a, Rad51d, Cct8, Rrp1b, Pole2, Casp6, Nlrp4f, Or4a47, Inpp5a, Prr7, Slc60a2a, Sepsecs, Serf2, Apbb1, Pcsk5, Ate1, Orai3, Efhc1, Masp2, Alas1, Rac1, Dnaaf1, Cers3, Zfp747l1,
Zbtb18, Kif21b, Prdx1, Nacc2, Hoxd13, Bicdl2, Rims2, Fhip2a, Tmem106a, Vdac3, Slc25a42, Eipr1, Tmub1, Tex50, 1500011B03Rik, Txndc17, Cdc45, Entpd6, F11r, Smc1a, Mrpl36, Mrpl37, Macroh2a1, Ebpl, Pwwp3a,
Tmem59l, Igkv3-7, Kifc2, Pianp, Cdk13, Josd2, Pgm2, Rpl36a, Zc3h6, Ruvbl1, Mrtfb, Lsm14b, Siah1a, Gstcd, F8a, Wdr11, Ube2z, Sgk3, Fau, Polr2m, Fbxo5, Csrnp3, Ets2, Megf11, Elf5,
Anapc4, Camk2n1, Slc45a4, Dtx4, Emilin2, Ndufa1, Lpar5, Kyat3, Pnrc1, Tma16, Tpi1, Tbata, Poldip3, Tspo2, Cep85l, Etv4, Ptprg, Ap2a2, Slc4a2, Zfp975, Foxf1, Ube3c, Themis2, Jak3, Polr3d,
Trrap, Zfp219, Polq, Itpk1, Mrpl11, Znrf1, Anp32e, Fbxo45, Liat1, Tnni3, Rpgrip1l, Cd22, Kirrel2, Iqgap2, Hspa1a, Gale, Ighm, Mob1b, Pepd, Uggt1, Fas, Tnfaip1, Tmtc2, Nop10, Plxnd1,
Crlf1, D930048N14Rik, Cnot6l, Gm10778, Nptn, Hdgf, Atl2, Neurl1a, Basp1, Tax1bp1, Ankrd54, Tmem221, Smpdl3b, Sp3, Il17d, Dnajc24, Cep104, Nfe2l2, Hrh2, Rilp, Zbtb47, Apoe, Mtrf1l, Emb, Crem,
Zbtb24, Sbds, Rheb, Actr5, Ppp2r2d, Kctd18, Cd86, Gm20458, Trim12c, Cebpb, Mtss1, Cdhr5, Cuedc2, Rasa1, Tsen34, Nsf, Coq4, Tzmp1, Sec22c, Steap4, Mrrf, Pced1a, Slc35b3, Meiob, Zfp697,
Sars1, Prdx4, Atp5mg, Itpka, Mapre1, Adat2, Mtx1, Ints13, Larp7, Cers6, Tppp, Cfap97, Tmed9, Tmem156, Myb, Tab3, Pla2g7, Ercc6l, Tor2a, Dip2c, Cntnap2, Rps12, Umad1, Zic4, Txlng,
Ep300, Akain1, Usp30, Zup1, Oxnad1, Wipi1, Anxa2, Bcl2, Pias1, Nop16, Ahcyl1, Gm11042, Sgca, Enpp5, Ndufaf7, Dclk2, Dyrk1b, Iba57, Ddost, Zfp709, Ndufaf8, Ms4a6c, Igkv12-46, Zfyve26, Gfer,
Tmem127, Gpn2, Wbp1, Cldn7, Aen, Maf, Acan, Deup1, Lif, Abhd11, Svip, Myo1b, Vldlr, Ank1, Ifit1, Tfeb, Shkbp1, Rps24, Prkd2, Btbd19, Tnfrsf22, Dpy19l2, Tbc1d1, Trbv19, Zfp629,
Pcp4l1, Pdp1, Apbb1ip, Secisbp2, Ca7, Nmnat3, Pxmp2, Ccpg1, Ncoa7, Arf3, Pdlim1, Zc3h12d, Hsd17b8, Mrpl55, Bet1l, Cxcl14, Slc9b2, Epb41, Slamf6, Fam81a, Ifit2, Zfp54, Hmgb3, Ppil6, Ctu1,
Rbp4, Armc8, Hnrnpa2b1, Etfa, Rin3, Fam217b, Ehbp1, Mlxipl, Tent5d, Tada3, Mta1, Slc2a8, Efna3, Mpc1, Hhip, Man1b1, E2f7, B4galt4, Dusp10, Dnmt3a, Dhx35, Lzic, Paqr9, Pcgf1, Ptcra,
Rer1, BC024978, Cd101, Elf2, Ptgs1, Slc9d1, Zfp13, Zfp704, Tent5b, Rap1b, Rbm4b, Dcaf17, Fancd2os, Znhit2, Ubtd2, Ddx23, Stk11ip, Zfp607b, Rdx, Sun1, Pigg, Gemin4, Prkacb, Rxrb, Ptges,
Mapkapk5, Glt28d2, Sugt1, Dnajc19, Eprs1, Med25, 4931422A03Rik, Alg1, Agl, Zfp687, Ric1, Mlycd, Ssb, Usp40, Zfp959, Synj1, Nup42, Srcap, Arrb2, Ift140, C1rb, Rab10, Dnajb9, Ppp1r26, Dync1li1,
Mib1, Aqp11, Tk1, Atmin, Gm9925, Safb2, Zfp268, Slc9a5, Tbc1d15, Rmnd1, Hmgb1, Otud1, Riok2, Pld6, Gsta4, Haus7, Cfap251, Nrp2, Alg11, Kcns2, Bhlha15, Nfkbil1, Psmg2, Rplp2, Rnf113a2,
Tlx2, Zcchc2, Atp5pb, Zfp850, Psd3, AY074887, Cfap36, Tmem18, Slc4a3, Rubcnl, Cth, Tgtp1, Wasl, Ankrd44, Hacd1, Smyd4, Prepl, Rprd1a, Eml2, Trnau1ap, Hes2, Rasal2, Ubfd1, Sptb, Nacad,
Clec2d, Mfsd11, G6pdx, Kazn, Asap3, Scai, Slain1, Ddx49, Tmem109, Kirrel3, Paip2, Amer2, Cd59b, Ttll11, Nherf1, Selenon, Dok4, Trpt1, Nme4, Gclm, Mfng, Cav2, Ift20, Slc6a21, Mnd1,
Nsa2, Rab24, Icos, Gpr137c, Hspa5, Btbd8, Opn3, Msantd3, Map4k3, Ubxn1, Zmym5, Ddr1, Unc5d, Prpsap2, Gm10840, Dnajc4, Coq6, Ncbp3, Susd3, Iglj4, Tmed10, Iftap, Ighj4, Zscan26, Zdhhc8,
Rtn4ip1, Slc35e3, Ogdh, Ptk2b, Hectd4, Ptprn2, Mocs3, Mfap1a, Dhx37, Cap2, Cd151, Pak1, Lars2, H2-T22, Ddx6, Gm26920, Il11ra1, Mcfd2, Lrpap1, Amt, Rarb, Nfe2l3, Bin3, Brox, Tmem217,
Rpl28, Cntrob, Selenoi, Ikzf2, Hsp90ab1, Kctd7, Efl1, Cdc50a, Adam22, Fhl1, Jag1, Amhr2, Mturn, Ints4, Elob, Plppr2, Limd2, Btd, Dgcr8, Nsg2, Ect2l, Atp6v1a, Twf2, Lamtor5, Lrrc2,
Parvg, Kif13b, Rps14, Lrp10, Cblc, Fbxo48, Sncb, Siral2, Rab14, Ntaq1, Htr5b, Mageb3, Sowahb, Rsbn1, Arvcf, Bcl7a, Spock1, 4933430I17Rik, Tent4b, Klhdc10, Ilrun, Hspa2, Trmu, Gm28042, Cse1l,
Edf1, Mrpl32, Paqr7, Ilkap, Ciao1, Ralb, Ifi207, Sertad1, Gpr137b, Gpha2, Ttc7b, Igkv14-126, Ece1, Plb1, Ggps1, Vav2, Setdb2, Brpf1, Plin2, Tst, Stxbp2, Endod1, Immp2l, Dnajc15, Cdca5,
Lipg, Septin8, Wdr91, Crisp3, H2ac21, Rab39a, Dcakd, Dppa4, Syp, Ifitm3, Cyb5a, Dlx2, Ssh1, Hemgn, Sbf1, Mtmr12, Tmem175, Foxj1, Haus1, Mink1, Dab2, Nlrc4, Btbd7, B3glct, Pigl,
Akna, Ppm1g, Ranbp2, Cct5, Gnal, Calb2, Or10aa3, Cotl1, Mpp1, Tigd2, Cltb, Aebp1, Kif26b, Ei24, Gm4861, Rgs9, Rbfa, Ttl, B3galnt2, Isoc2b, Rock1, Tubgcp4, Gpn1, Traf7, Nif3l1,
Bnc1, Gmeb2, Gmppb, Dock2, Dynlt4, Cox7c, Ythdf2, G3bp2, Magi3, Ppp1r14d, Trdv2-2, Sirt1, Rbis, Ndufa9, Polr2g, Agbl3, Llgl2, Lmcd1, Map2k6, Ccdc91, Polr2l, Ly6e, Slc16a9, Vcl, Rnasel,
Pdgfa, Slc26a11, Plcb3, Edc3, Gatd1, Dtnbp1, Kcnma1, Tnfaip8, Man1a, Prkar1b, Hsp90aa1, Zbtb21, Gm11733, Tfe3, Unc119b, Haus5, Qtrt1, Abcg3, P2rx4, Abhd16a, Abr, Phyh, Cnot1, Hdgfl2, Ift70a2,
Atf7ip2, Tbl2, Syndig1l, Selenow, Phka1, Garem2, Rint1, Fyco1, Usp15, Cdk5rap1, Fbxo7, Ptcd2, Cpne2, Edem3, Fam161a, Smarcd2, Ucn, Pan3, Pmaip1, Zmym1, Ydjc, Ywhaz, Nrg4, Hoxa11, Ndufb2,
Fkbp15, Ttyh2, Mgat5b, Mphosph9, Rorc, Acat2, Osgep, Nebl, Rbm33, Wdr26, Pcmtd2, Rbbp5, Map9, Xndc1, Rusc1, Gm9945, Nub1, Ndufs2, Mpst, Dad1, Prcp, Gphn, Dnmbp, Psmd13, Rps4x,
Rad23b, Vsig10, Tmc5, Ephb3, Vmp1, Klhl25, Kdm3b, Myo1h, Ndel1, Zscan22, Kif23, Lekr1, Depdc7, Gulp1, Chchd2, Amer1, Gm6034, Hoxb5, Adamts8, Kdm5d, Rab37, Atrn, Draxin, Gcsh, Acbd5,
Sdcbp, Slc44a3, Smad2, Slc39a3, Usp38, Rpl41, Fn3krp, Adgrb3, Rab36, Nat8f4, Lpgat1, Tomm20, Il1r2, Pmpcb, Cfap410, Cand1, Maged1, Borcs8, Slc2a3, Slc28a2, Gli2, Smim35, Lrrfip1, Lix1l, P2ry10b,
Dnaaf6, Ddc, E2f1, Bclaf1, Rrbp1, Tmem176a, Plch1, Kntc1, Tprg1l, Ccar2, Skil, Pcx, Dffa, Ptch1, Sim2, Mrps11, Mfap3, Rps3a1, Psmd14, Plxna2, Parp11, Sanbr, Kctd13, Fto, P2ry13,
Slc25a36, Traf3ip3, Eif2a, Fhip2b, Wif1, Pdcd2, Gpx1, Napa, Wdr38, Serpinh1, Inpp5d, Cdk9, Hmces, Uevld, Uckl1, Atn1, Gpatch11, Zbtb39, Tmco6, St8sia4, Rab3il1, Mars1, Slc13a2, Tent5a, Gpr183,
Zkscan5, Vps37b, Mtres1, Ahnak, Pter, E2f2, Rnf227, Spcs3, Nr2c2ap, Bcl2l11, Gm20604, Slc16a13, Arhgdia, Trnt1, Arhgef10, Comtd1, Hhat, Tha1, Neil3, Dcp1b, Spata31e2, 4933415A04Rik, Rhob, Nop58, Slc35f2,
Aunip, Clcf1, Ncmap, Sco1, Fis1, Dlx1, Trbv14, Sqstm1, H13, Sdr42e1, Polr1f, Tex261, Mix23, Ccdc150, Nprl3, Mdp1, Snx18, Npcd, Carf, Rps6ka3, Tmem258, Trim13, Dnph1, Angel1, Ubl4a,
Chka, Ankrd29, Myo18a, Mettl14, Thoc2l, Rplp1, Pde1b, Cntn4, Rsad1, Eif4b, Lrp8, Ier5, Nphp4, Wdr70, Herpud2, Fam107b, Fancg, Luc7l, Senp3, Phf21a, Parp9, Hdgfl3, Tmed2, Mrps18c, Gm10295,
Pdrg1, Mcee, Inpp4b, Abcb4, Ing5, Get4, Trpm2, Nr6a1, Sema3c, Ap4e1, Ly96, Prss12, Cimip5, Ndufb5, Spindoc, Ocel1, Msh3, Sp100, Adgb, Skap1, Cfap97d2, Mis12, Pcyt1b, Pfas, Sertm1,
Stard3nl, E130116L18Rik, Mipep, Sbk2, Gm27021, Tmem39b, Abra, Ap1ar, Haus8, Cirsr, Ctnnbl1, Igkv4-78, Imp3, Sgtb, Glul, Plxna1, A630095N17Rik, Ramp2, Smad7, Tmem243, Ankrd33b, Dck, Tpst2, Spats1, Psmd5,
Nudt17, Serinc1, Myef2, Grm4, Pmpca, Diablo, Tob1, Mcoln2, Setx, Eef1akmt2, Cdc42ep3, Amigo2, Rpn1, Zmat1, H2-Q7, Kat5, Clcn4, Zfp30, Gga1, Rcc1, Ddit4, Cnpy3, Pgap3, Ascc1, Hnrnph1,
Acp2, Garnl3, Zfp408, Slc9a7, Cebpg, Lrrd1, Esf1, Kcna3, Lifr, Acadl, Cry1, Slc16a11, Lmo3, Gucy1a1, Fimp1, Fut8, Uros, Ccl25, Dnmt1, Btn1a1, Coasy, Psmb5, Wdr76, Dph7, Hnrnpul2,
Stk31, Arid1a, Gm20708, Pdzd7, Tcaf1, Oip5, Cd28, Snx20, Lrig2, Slc25a16, Klhdc2, Prune2, Agap3, Crlf3, Tmsb10, Lims2, Pla2g15, Emp1, Rdh14, Kat6a, Cerkl, Tgif2, Zfp410, Cog4, Xrcc2,
Cacng4, Klhl3, Kif2a, Wscd2, Arhgap28, Hdac1, Rpl35, Ppp1r9b, D130043K22Rik, Bicdl1, Gem, Socs6, Kmt5b, Ascc2, Ggt1, Afap1, Rnf14, Slc71a2, Zfp609, Phldb2, Flywch1, Cttn, Atp11a, Kdm2b, Spata1,
Fzd9, Scn3b, Hook3, Pheta1, Esr2, Gm21985, Sgsm1, Gna15, Ddit3, Dctn4, Nbeal2, Zfp599, Brcc3, Myof, Ssh2, Plek2, Otud4, Tbc1d12, Tbc1d25, Sf3b4, Rdh12, Lsm10, Rfx4, Cep63, Ciz1,
Rnf149, Tnfrsf21, Arid4b, Tspoap1, Zzz3, Fdps, Eps8l1, Tomm22, Bbs12, Mrto4, Smim7, Mtx2, Heyl, Cyp2r1, Pou2f2, Smpd3, Eif2b5, Lrrc34, Dcps, Med22, Timm8b, Golt1b, Csgalnact2, Shcbp1, Slc25a1,
Pcdhga12, Gpr25, Ogfr, Psmd12, Tsc22d2, Sumo2, Rnpep, Hibch, Nkrf, Srl, Vps45, Rps11, Traf4, Vps51, Acox3, Cct4, Ppp1r16a, Cdhr1, Fhdc1, Tsr1, Tmem242, Zmym6, Rnaseh1, Pigh, Reep6,
Glrx3, Gsc2, Tbc1d20, Tenm4, Acsf3, Mthfr, Klc1, Nipsnap1, Insig1, Nsrp1, Phyhipl, Tedc2, Tapt1, Hcn1, Nanog, Trim11, H2bc12, Prdx3, Igkv11-125, Utp11, Qdpr, 2810021J22Rik, Rnaset2b, Il6ra, Cdc40,
Adam5, Lonp2, Gm43552, Plekhb2, Ehd3, Zyg11b, Ift172, Ccnyl1, Fbll1, Maea, Tasl2, Kdm7a, Akap5, Atp5pd, Brip1, Myh10, Rfc4, Slco4a1, Xylb, Rcor2, Cfap97d1, Dpp7, Foxj3, Cnot12, Zfp128,
Sec31a, Vps54, Osbpl8, Chmp5, Agpat4, Drc8, Setd5, Tbce, Pet100, Ctbp2, Tsc22d1, Ebna1bp2, Neurl4, Gcn1, Klra17, Oas1a, Rab15, Nwd1, Uqcc2, Slc19a1, Cep152, Ccdc146, Cuedc1, Cep120, Acd,
Cobll1, Homer3, C1ql4, Sulf1, Pgd, Zbtb2, Abhd2, Odr4, Gramd1c, Ccdc73, Atosb, Racgap1, Nopchap1, E130114P18Rik, 5730522E02Rik, Katnbl1, Rps2, Nol11, Clk1, Gm3086, Zfp1, Smc3, Trav18, Zfp553, Tmem101,
Ddx46, Commd6, Fndc3c1, Kifc1, 1700010I14Rik, Ywhaq, Dap3, Stum, Igkv1-35, Son, Uap1, Syt12, Dab1, Lrfn1, Kcnk6, Ciart, Fam168a, Mid1ip1, Olr1, Chpt1, Tjp1, Gbp5, Alms1, Zfp60, Ctnna1,
Cfdp1, Mc1r, Dlst, Arhgef28, Zfp600, Zc3h12c, Ccdc68, Cyb561d2, Dscc1, Arid2, Capn5, Hoxd8, Srsf3, Golga2, Ripk1, Ackr4, Myadm, Mtnr1a, Ect2, Rasd2, Astl, H2-Eb2, Rtf1, Tnfrsf26, Gart,
Cdc25a, Usp5, Esco2, Dnm1l, Bzw1, Slfn8, Dapk3, Otub1, Strn4, Ago2, Tmc7, Snrnp40, Cox16, Atad2b, Pcyox1l, Zfp846, Ptpn11, Rnf32, Thada, Trim46, Mrpl57, Caskin2, Mrm2, Crim1, Ppp2r5a,
Aqr, Chchd6, Dusp4, Ap1s2, Thoc6, Serpinb6c, Ap5b1, Fam193a, Zfp444, Cd55, Wdcp, Fcgr4, Limk2, Ntmt2, Cripto, Mpzl2, Ivd, Plag1, Lysmd1, Rnls, Matr3, Bmp6, Cxcl11, Stk38l, Cln6,
Col2a1, Lbr, Adam10, Cd248, Cish, Ppp4r2, Cnpy1, Phpt1, Lat2, Camk2d, Mchr1, Srm, B3galnt1, Vkorc1l1, Lsg1, Thrap3, Gm28051, Zfp667, Slc16a5, Arpp21, Hmcn1, Pcgf2, Otx1, Whamm, Adrb2,
Plekha1, Def6, Zfp85, Uqcc1, Ccnl2, Calb1, Mrps12, Cmss1, Trmt112, Ssbp4, Rps6kb2, Itsn1, Lyst, Mroh6, Plcb4, Wdr13, Abca8b, Pgp, Zbed3, Nup133, Hint3, Rwdd4a, Dock6, Ptges3l, Sin3a,
Galc, Pcsk7, Srek1ip1, Tmem123, Ggcx, Tmem205, Lysmd3, Il1r1, Zdhhc24, Zfp74, Igkv6-17, Cables2, Slc9a1, Igbp1, Fnip2, Ost4, Rnh1, Cfap206, 9930022D16Rik, Smdt1, Rgcc, Zfp105, Arhgap31, Slc6a17, Pex16,
Herc3, Bckdhb, Get3, Usp37, Exoc7, Chn2, Pgghg, Flt4, Gm10961, Tyw1, Mrpl45, Mfsd2b, Sacs, Azin2, Mtpap, Osbpl9, Alyref, Bdnf, Cc2d1b, Casp1, Aste1, Osbpl1a, Syngr4, G2e3, Adsl,
Suv39h1, Sell, Lhx1, Ube2d2a, Prmt9, BB014433, Arid3c, Tmem51, Sdad1, Ptpn1, Csf2, Clec16a, Fgl2, Smyd2, Snapin, Zfr2, Acad8, Rnf10, Washc5, Blmh, Pax3, Ctxn2, Zfp972, Sptlc3, Nr2c1,
Rsl1d1, Zfp691, Kptn, Exoc5, Eif4a2, Inpp5e, Snrpb2, Tmem19, Kcnj4, Dut, Dennd4b, Peli3, H2ac15, Slc4a8, Prpf8, Hykk, Gm10306, Haus3, Txk, Metrnl, Zfp943, Clcn5, Spon1, Art3, Spop,
Pld2, Lhx6, Myg1, Aloxe3, Eif2s3y, Zfp248, Hs6st1, Fam13a, Tle3, Plod2, Pttg1ip, Wdtc1, Stoml2, Dnmt3b, Zmat4, Actr3, Zfp819, Nr5a2, Mcm2, Rbpms2, Apc, Mrpl47, Shc1, Krtap5-21, Gstt2,
Cd79a, Lrrc58, Vps25, Pin4, Hspa8, Tsacc, Gcnt2, 4833439L19Rik, Fgf22, Dgkh, Frs2, Ankzf1, Mybl2, Kdelr2, Lrriq1, Lima1, Epas1, Tnrc6b, Cntnap3, Ecpas, Ogg1, Ttf2, Kat8, Grhl2, Hsf5,
Uqcr11, Rhd, Dmbx1, Rai14, Dhx16, Stk3, Tpm3, Mdh2, Mtus1, Crkl, Fbxw8, Syt13, Snrpe, Vps13b, Rabgap1l, Pknox1, Lsr, Ust, Arhgap4, Slc5a3, Hmgxb4, Nipal3, Gsdme, Rp2, Laptm4b,
Gde1, Ccdc14, Syngr2, Mrpl13, Pten, Ddx54, Cep55, Slc25a27, Cpne3, Arhgap10, Gm16181, Rin2, Pdxp, Supt4a, Psip1, Zfp703, Htr1a, Npffr1, Cpeb1, Dyrk3, Ppfibp1, Eef2, Slc8b1, Pdcd6, Bad,
Cdin1, Henmt1, Tafa4, Rock2, Slc16a1, Zfyve16, Pld1, Mbd3, Copg1, Dph1, Irs1, Ube3d, Ccdc85c, Trmt6, Sec16a, Sik3, Ift46, Mical1, Bub3, Gpld1, Zfp639, Clasrp, Mymx, Traj41, Tmem117,
Cd74, Hadha, Cited2, Ccdc12, Slc36a4, Egfr, Ankrd39, BC035044, Atad3a, Eif3l, Pacs2, Zng1, Polr3g, Stx12, Prkar1a, Abcc4, Chd9, Prrc1, Rab44, Wdr25, Fam111a, Snx25, Pim2, Hebp1, Supt7l,
Slc25a3, Uqcrfs1, Spin1, Pdf, Pm20d2, Slc38a12, Adgrb2, Rasgrf2, Plxnb1, Fkbp1b, Scrn1, Wbp4, Brd7, Unk, Txlnb, Camk4, Zbtb3, Klhl10, Ppp1r1c, Lck, 2310057M21Rik, Ddx10, Haspin, Pgm2l1, Lsmem1,
Eif3i, Gpr20, Dbr1, Nfyc, Chuk, Cenpp, Ap4b1, Slc25a20, Stard10, Mtch2, Oplah, Snx24, Bcas3, Scaf8, Gbp10, Faxc, Oas1c, Cep97, Tafa5, Gng10, Chrna9, Cenpw, Tnrc6c, Sf3b1, Adamtsl5,
Pnpla2, Slc44a1, Gfus, Polr3b, Lta4h, Sgf29, Snrpc, Ankrd42, Kif14, Eif2b4, Gpatch1, Enox2, Ccnb1ip1, Usp3, Gpat4, Ciao2b, Grip1, Vamp4, Isl2, Abcb1a, Ypel2, Rcan1, Mpi, Ptpdc1, Mcl1,
Sds, Gprasp1, Gdf9, Mdh1b, Rhbdd1, Glud1, Zfp951, Timm17a, Afp, Gm42878, Mterf3, Wfikkn2, Rell2, Srpra, Polr1g, Klhl21, Pptc7, Srxn1, Pik3cg, Trpm7, D2hgdh, Sdc2, Socs1, Sec61a2, Pank2,
Ssbp3, Rps6ka1, Inka1, Sh3yl1, Orai1, Sgip1, D930020B18Rik, Psmd10, Trp53rka, Rangap1, Pygl, Nup205, Timeless, Lrrc49, Gfm1, Lsm6, Ypel1, Morn1, Mtfr1, Zbtb6, Tom1l2, Osbp2, Ube2v2, Auts2, Fut7,
Zfp287, Kcnb1, Gm14548, Msrb2, Pstk, Acly, Ubl7, Nedd4l, Hoxb8, Cstf3, Ppp1r13l, Rpl23a, Nudt13, Slc25a46, Mettl26, Ptch2, Sema4g, Pdik1l, Lca5l, Samd4, Catsperg1, Gm14410, Cdkn2c, Itpr1, Rnf150,
Foxo4, Zfp24, Pole3, Hyou1, Morc2b, Atp13a1, Tpgs1, Cyth1, Tdrd12, Faap20, Gm17349, Lrrc27, Fxyd4, Cnst, Ndor1, Acox1, Gmip, Ca3, Ddhd1, Ttc24, Zfp58, Cip2a, Crat, Mapk1ip1l, Kdm4a,
Adarb1, Dlgap4, Fam117a, Cadm2, Myl7, Stat6, Phlpp1, Rasa3, Arhgap26, B4galnt1, Actl6a, Saxo1, Tec, Klhl28, Pstpip1, Tcf19, Tbcel, Arl2bp, Phf10, Cenpx, Slc25a45, Pex10, Palm3, Nme2, Kifap3,
Anp32a, St3gal5, Emx1, Dhx40, Derl2, Smarcb1, Slc24a3, Actr2, Nuggc, Ddias, Zcchc4, Snx3, Ift88, Igkv8-28, St13, Scaf1, Ccdc117, Mapk1ip1, Gm20441, Lpin3, Zfp93, Slc33a2, Tctn3, Ccdc71, Batf3,
Dynlt1, Nmnat2, Agpat1, Washc3, Pikfyve, Tgfb2, Nrip1, Pdha1, Chmp4b, Id4, Ccdc107, Mark3, Ebf4, Vwa3b, L3mbtl2, Babam1, Fggy, Znhit3, Pdk4, Ntrk2, Arap1, Haus2, N4bp2l1, Bst2, Castor1,
Rdm1, Pik3r3, Zkscan16, Tsga13, Nog, Jaml, Entpd1, Oaz2, Serpinc1, Btrc, Ppm1b, Garre1, Tnf, Gadd45b, Rnf122, Efcab11, Prag1, Rsf1, Eml4, Prps2, Ergic2, Dhx32, Ubac2, Zfp114, M1ap,
Tollip, Crtc2, Nudt8, Hbs1l, Wwp2, Cenatac, Retreg2, Prr13, Tiam1, Pdss2, Poldip2, Espl1, Ifi214, Gpd1l, Dazap2, Ccdc157, Coq2, Mad2l1, Pitrm1, Atg12, Fam174a, Senp8, Rfwd3, Bbx, Cflar,
Atp5po, Tut4, Tmem169, Tmem170b, Tcf7, Ap3b1, Prelid1, Tmem138, Garin3, Ticam1, Egfl6, Cxxc4, Zfp708, Dmd, Sema6b, Pcdh1, Tdh, Gemin8, Serac1, Hip1, Smim1, Hnmt, Cyp4v3, Pou2af1, Sugp2,
Cemip2, Rhod, Pccb, Stam, Trav10n, Bfsp2, Ptprj, Zfp935, Katnb1, Mamstr, Emd, Aldh3a2, Aox1, Snrpf, 9130213A22Rik, Ctps2, Mrps6, Thrb, Tmx4, Cdc25c, Golim4, Nop56, Trim35, Crtc3, Dus2,
Atg4b, Cux1, Zmynd10, Hcfc1, Ptpn22, Stard3, P2ry10, Cbx6, Flt3l, Dab2ip, Sqor, Psmd7, Ttc27, Tbc1d23, Dpm3, Onecut3, Acsl1, 2610008E11Rik, Ripor3, Adar, Ttpa, Aco2, Ppp1r9a, Map7d1, Zfp628,
Adamts17, Zfp932, Scrt1, Slc1a2, Camk1d, Xntrpc, Ncstn, Il27ra, Rpl26, Lgals12, Akip1, Manf, Thap1, Pprc1, Tmem231, Fmnl3, Slc25a11, Pigw, Sprtn, Atp6v0e, Bdh2, Dus1l, Spib, Vps26a, Calhm2,
Kif15, Mex3c, Taf11, Tcf7l2, Ssbp1, Tm7sf2, Cers5, Spata33, Smim12, Card11, Skida1, Gars1, Gmfg, Pthlh, Rpl5, Rmi1, Xpnpep2, Igsf8, Stx17, Rplp0, Tph1, Bach1, Vipas39, Sart1, Mtch1,
Polr2h, Slc12a6, Hdac11, Crisp1, Noxo1, Rbm17, Ddx17, Slamf7, Rnf6, Ice1, Spdya, Lbh, Hexim2, Gmeb1, Zc3h18, Mettl4, Abcg1, Rictor, Rnf43, Gigyf2, Galnt10, Mxra8, Pgap6, Sap30bp, Adam17,
Ly6k, Cracdl, Dnhd1, Anks1, A930002H24Rik, Tpx2, Ccnf, Irf3, Dync1i2, Pigf, Krtcap3, Vps13c, Tlr7, Tert, Angptl3, Nat8f1, Tmem128, Sptlc1, Dcaf6, Ckmt1, Gm10762, Myl9, Ubxn11, Lrtm2, Gm10643,
Sesn1, C1ra, Tlr9, Zfp865, Use1, Rigi, Mapk6, Kmt2b, Eif4e3, Cyb5b, Tkt, Apba3, Tigd3, Mtmr7, Gk, Prrg1, Lyzl6, Dnajc1, Arhgef3, Gphr, Dnaaf4, Ago3, Map1lc3a, Arglu1, Acrbp,
Zfp51, Fkbp14, Uck1, Gjc1, Chmp2a, Ammecr1l, Nfkb2, Zfp40, Zfp329, Egln2, Slc35d1, Zfp974, Kmt2e, Nfkbid, Gltp, Spmip8, Metrn, Milr1, Septin1, Rabac1, Tnfrsf8, Cfap144, Apcs, Snd1, 2200002D01Rik,
Palb2, Lsm7, Nufip1, Lrrc45, Tor1b, Fkbp7, Rdh11, L2hgdh, Stard9, Col8a2, Unc5a, G430095P16Rik, Med8, Ankrd50, Il10ra, Gnb2, Ap3d1, Hdac7, Hat1, Aurkaip1, Idua, Slc31a2, Mrps17, Denr, Wnt10a,
Ccnd1, Meis2, Prr36, Sumf1, Larp1b, Rbm26, Tnfaip2, Zdhhc11, Prr14, Upf1, Rela, Stxbp3, Nfkbie, Zfp26, Vars1, Inhca, Prg3, Psmd2, H2bc3, Akap8, Fzd2, Pask, Spc25, Ngrn, Elavl4,
Mprip, Zfp524, Galt, Ptprm, Hps3, Rnf182, Smu1, Prrg4, Trim30d, Tap2, Surf6, Cbx5, Vamp3, Gatm, Ifitm2, Tagap, Rps13, Gprc5c, Lrif1, Dicer1, Kdg4, Apobec1, Cit, Ptrh2, Tcam1,
Mgll, Gm26596, Lrrc71, Pabpc1, Rasl11a, Ccdc9, Igsf3, Nin, Ttc19, Slc25a43, Colq, Kctd4, Erbb2, Zeb2, Arl15, Zbtb38, Impdh2, Agpat3, Tmco4, Prpsap1, Zc2hc1c, Has3, Palld, Stxbp5, Iscu,
Serpina3i, Dhrs7b, Edaradd, 4930503L19Rik, Taf9, Sgms2, Fam234b, Adat3, Anxa3, Nrp1, Poglut1, Kdr, Cnih1, Zfp346, Zdhhc3, Col27a1, Swt1, CN725425, Srsf7, Nucb1, Samd9l, Scamp1, Slc18a1, Prpf4b, Svbp,
Appl2, Dmxl1, Fv1, Cyth3, Rnf126, Josd1, Tnks2, Trmt61a, Rhov, Map3k8, Akirin1, Hdac9, Upp2, Arl4c, Nfxl1, Rnf168, Syk, Gm9955, Rnaseh2c, Grcc10, Mccc2, Kiaa0895, Zfp830, Capn3, Hsd17b14,
Cpz, Hoxc4, Rc3h1, Mertk, Slc2a5, Rnf123, Tmed6, Tmem38a, B3gnt5, Aph1b, Uba6, Tecpr2, Gatd3a, Fam131b, Ccn2, Ergic1, Suox, Zfand2a, Oxa1l, Fam135b, Chn1, Spata17, Ptms, Mtx3, Nop9,
Usp28, Tmem144, Zfp12, Gar1, D130052B06Rik, Ash2l, Nob1, Anln, Cdc20, Chek2, Traj28, Hypk, Yipf2, Tmem100, Egln1, Mia2, Inip, Rnf31, Trim34b, Gpr12, Btbd1, Pip4k2b, Ccdc159, Fastkd2, Hmx3,
Lrp1, Rab43, Emc1, Tmem62, Ubxn4, Slco3a1, Chtf18, Mrpl19, Lin54, S100a3, Lsm3, Anxa1, Neurog1, Reep4, Gabrd, Rbm15b, Fem1b, Rragc, Zswim9, Gli1, Mtap, Azin1, Mecr, Fam114a1, Txnip,
Ric8b, Tbl1x, Tspan32, Mtbp, Sh3bgrl2, Tmem259, Ap1g1, Zfp28, Tlcd2, Maip1, Brwd3, Ppcs, Klhl18, Ptprk, Pla2g12a, Hmcn2, Rras, Rimklb, Chaf1b, Mrgprd, Mdk, Gm28047, Smarcal1, Zfp260, Ptgr3,
Ccdc191, Fam47e, Plpbp, Kalrn, Trub2, Kbtbd7, Heatr5b, Obi1, Sf1, Lman1, Rgp1, Morn4, Psmb2, Rnf146, Sec23a, Zdhhc9, Zfp414, Hccs, Alg12, Rpl13a, Pcdhb3, Spg21, Fip1l1, Jrkl, Asb15,
Hadh, Clcn7, Rassf7, Xrcc4, Suclg1, Upf3a, Spp1, Nectin1, Tnni1, Ints14, Zfp341, Cdv3, Sod1, Efcab3, Dag1, Slco5a1, Celf2, Tmed7, Ms4a19, Noc3l, Msh6, Tceanc, Mettl3, Tbcb, Acbd6,
Brca2, Suco, Arhgef26, Fzd4, Igkv1-110, Setd1b, Haghl, Cpxm1, Cd300lf, Nus1, Tbc1d2, Mcoln3, Trappc11, Tspan3, Ccl22, Lpar2, Ogfod2, Zfp593, Rab13, Isg15, Cplane2, Wdr24, Tifab, Gpr55, Fignl1,
Dlg3, Borcs7, Ccdc61, Ccdc25, Nova2, Gm6899, Map4k5, Trpm5, Mlst8, Pabir1, Cr2, Hddc3, Kat2b, Adra2b, Ppia, Spns3, Metap2, Rab38, Il1rapl1, Carinh, Mcmbp, Garem1, Lamtor1, Commd7, Nova1,
Urod, Zcchc12, Vps18, Syne3, Bend4, Scrn2, Bdh1, Tut7, Braf, Lmbrd1, Coq7, Def8, Calhm6, Gda, Il2rg, Prep, Tbc1d24, A730049H05Rik, Gab2, Ubac1, Aup1, Prkcb, Srsf9, Wasf2, Plekho2,
Yipf4, Clec4a4, Sit1, Bod1l, Ssu72, Ndufa5, Fos, Comp, Adap1, Fam221b, Rrp15, Glipr2, Kmt5c, Mto1, Fahd1, Klre1, Myl12a, Spag9, Prr3, Stk40, Ergic3, Gad2, Eif1, Scly, Amigo1,
Slit1, Smyd3, Rab11fip3, Efhd2, Lancl1, Atp2a2, Bche, Chd1, Mrps2, Agap2, Mccc1, Lilra6, Fam221a, Homer2, Rsl24d1, Strbp, Igkv9-124, Igkv1-88, Cdkn2a, Igkv19-93, Flvcr2, Tigit, Rspry1, A730061H03Rik, Hrk,
Srgn, Zcrb1, Frmd4a, Traf6, Slc17a9, Kif3c, Rasef, Arl4a, Usp53, Klhdc3, Uty, Gna14, Bend7, Kcnc3, Tspan13, Lrba, Aimp2, Cntn2, Hif3a, Tppp3, Snx13, Slc66a2, Srsf2, Ufm1, Oser1,
Cct7, Mas1, Tagln2, Thbs3, Cabyr, Pcm1, Mmp9, Anapc16, Synm, Mki67, Dnajc27, Arhgef1, Tmem267, Snap29, Aif1l, Slc25a53, Spef1, Cndp2, Ppp1r13b, Elavl2, Cdh7, Wdr75, Prrt2, Dcaf10, Bcap29,
Rufy3, Sp110, Trp53bp1, Tmem203, Gm5141, Dcaf11, 2010315B03Rik, Reep3, Il4ra, Setd1a, Esr1, Ccdc177, Pip5k1b, Ankrd6, Amotl2, Tafa3, Gpatch2l, Fcer2a, Gjb3, Aox3, Necab3, Shcbp1l, Sacm1l, Hars1, Mlana,
Gng2, Hps1, Tbc1d31, Tc2n, 2810408A11Rik, Sc5d, Dll3, Odad3, Ago1, Atp5f1a, Mcts2, Rab40b, Phox2a, Vcpkmt, Pam16, 9030612E09Rik, Gpr83, Atraid, Sdc1, Foxm1, Prcc, Ino80c, Lig4, Edc4, Sh2d1a,
Ranbp1, Lpin2, Tnpo2, Rbpj, Endog, Arf5, Wdr33, Gm20517, Kat6b, Astn1, Daxx, Herc4, Tspan15, Spa17, Dbi, Sspo, Midn, Cul3, Gm49342, Dnajc2, Banp, Sestd1, Kdm5c, Pxdc1, Sppl3,
Arl5b, Gapvd1, Luc7l2, Arid3a, Zfp868, Usp22, Celf5, Naa16, Mt3, Top3b, Hycc2, Hells, Kctd21, Ttbk1, Smpd2, Eml5, Ptpn12, Polh, Ajuba, Ldha, Atr, Tmco1, Fam199x, Srpk1, Zmat3,
Sox15, Sema4b, H3c2, Col1a1, Mrps7, Pigq, Kpna7, Fzd7, Cchcr1, Nr2c2, Galk1, Ccdc66, Zc3h8, Bckdha, Kdm4b, Plk5, Epn2, Dmac2l, Ccnjl, Map3k14, Ikbkb, Loxl4, Cfap61, Tnfaip3, Cox5b,
Zfp518a, Xirp1, Ribc1, Dbnl, Ppdpf, Igkv2-109, Prrg3, Speg, Atp6ap1, Tmem158, Scaf11, Prkd3, Tmem161b, Pctp, Irf8, Ypel4, Trappc6a, Tdp1, Gbp7, Tut1, Spef1l, Zfp87, Rnf213, Snrnp25, Ccdc148,
Ndufs4, Smox, Mrgbp, Asb4, Kdm4c, Pip4k2a, Slc25a10, Pnpla7, B930094E09Rik, Wwox, Armcx1, Traj49, Imp4, Pmp22, Gstm1, Uqcc6, Nsmf, Virma, Tmem268, Plxnc1, Greb1, Gdi2, Dhrs11, Syt11, Sart3,
Cyria, Fbxl20, Cyrib, Spcs1, Pcdhac1, Gm10521, Stoml1, Sco2, Dbndd1, Stk26, Fgd2, Igkv6-32, Hpcal1, Dntt, Calm2, Trem1, Gpx8, Phldb1, Lrp6, Kif5b, Nox1, Lpxn, Chadl, Dram2, Prdm5

Transcription factor: Nipbl (NIPBL cohesin loading factor)
